Organism: Rattus norvegicus
Source: Gene Ontology annotations
Aspect: biological process
Evidence codes: ISO sequence orthology

Genes annotated directly (3):
- Srsf1 (serine and arginine rich splicing factor 1): involved in, ISO
- Dcp1b (decapping mRNA 1B): involved in, ISO
- Traf3ip2 (Traf3 interacting protein 2): involved in, ISO

GO term: protein localization to P-body
Any process in which a protein is transported to, or maintained at, a P-body.
Identifier: GO:0110012
Synonyms: protein localisation to P-body; protein localization to cytoplasmic mRNA processing body; protein localization to P body
Parent terms: is a protein localization to organelle
